Transcription factor: Creb3l1 (cAMP responsive element binding protein 3-like 1)
Species: Mus musculus
Database: DoRothEA
Confidence scale: A (highest, curated) to E (lowest, predicted from motifs or co-expression)

Confidence C, negative mode of regulation (1):
Slc1a4

Confidence C, positive mode of regulation (20):
Mad2l1bp, Txndc5, Bcar1, Cercam, Arid1a, Arhgef1, Runx1, Mtdh, Stard10, Star, Plec, Vegfa, Fndc3b, Ubc, Kcnk1, Hmgb1, Asph, Parvb, Serpinh1, Nrsn2
